multiple spindles during meiosis II
Schizosaccharomyces pombe, PomBase single-locus phenotype annotations

A physical cellular phenotype in which a cell contains more than one meiotic spindle per nucleus during the second meiotic nuclear division.

Identifier: FYPO:0007102
Synonyms: additional spindles present during meiosis II; extra spindles during meiosis II; increased number of spindles during meiosis II; multiple meiotic spindles during meiosis II; spindles present in greater numbers during meiosis II
Parent terms: is a multiple meiotic spindles

Genes whose perturbation gives this phenotype (2):
- fbh1 (DNA helicase I, ubiquitin ligase F-box adaptor Fbh1): fbh1delta (deletion, microscopy) PMID:22292001
- skp1 (SCF ubiquitin ligase complex subunit Skp1): skp1-A7 (amino_acid_mutation, Not assayed or wild type, microscopy) PMID:22292001
